Organism: Arabidopsis thaliana
Source: Gene Ontology annotations
Aspect: biological process
Evidence codes: IPI physical interaction

Genes annotated directly (1):
- RH8 (RNAhelicase-like 8): acts upstream of or within, IPI with UniProtKB:Q6UC81 PMID:19880609

GO term: intracellular transport of viral protein in host cell
The directed movement of a viral protein within the host cell.
Identifier: GO:0019060
Synonyms: intracellular transport of viral proteins in host cell; intracellular viral protein transport
Parent terms: is a symbiont intracellular protein transport in host; part of regulation by virus of viral protein levels in host cell
